Organism: Saccharomyces cerevisiae S288C
Source: Saccharomyces Genome Database phenotype annotations

Genes whose perturbation gives this phenotype (1):
- GLC7 (type 1 serine/threonine-protein phosphatase catalytic subunit GLC7): overexpression, classical genetics, nocodazole-arrested G2 phase cells, decreased phosphorylation of Rad53p PMID:19884341

Phenotype: protein/peptide modification: decreased (phleomycin)
Parent terms: is a protein/peptide modification: decreased
